Transcription factor: HBP1 (HMG-box transcription factor 1)
Species: Homo sapiens
Database: ChEA3 tissue library, liver
Content: genes co-expressed with the factor in samples of this tissue

Co-expressed genes (300):
HECA, BNIP2, TBC1D15, CGGBP1, CREBRF, MAP3K5, SERINC3, TBC1D23, BCAP29, VAMP4, ZNF25, KLHL24, MINDY3, PPM1A, FBXO3, CSNK1G3, UBE2W, MIER1, GABPA, KLF9, STXBP3, MAT2B, RAB21, PNPLA8, LCA5,
SHOC2, FBXL4, NDUFA5, RSBN1, CPED1, PIGK, MBTD1, LEPROT, POLR2M, C9orf72, TTC33, LYST, ING3, HCFC2, ZNF654, ARL8B, ZNF24, MORC3, STON1, CRBN, JAK2, MXI1, PXK, SAV1, PCGF5,
CNOT6L, PCMTD1, ATF2, PJA2, RNF11, STK38L, SMARCA2, ZMYM5, OXR1, SERINC1, POLK, BNIP3L, ZNF148, BIRC2, ABI1, ZMYND11, RNF138, SLC71A1, VPS4B, SLC40A1, ZNF800, SDE2, TBK1, MKLN1, CYLD,
TAB2, BLZF1, FRMD4B, HDIP1, MAP3K2, MSH3, KLK2, MFSD1, CREBL2, TRMT1L, RLIG1, RIOK3, FBXL3, WDR48, KLF3, SPOP, CMTM6, KRIT1, MKRN1, SLC9A9, STAU2, HDAC9, FYTTD1, TBCEL, CNST,
FOXN2, PPP4R3B, FPGT, RO60, XRN1, USP33, GIN1, NCK1, DPYD, CYSLTR2, VPS26C, LIN7C, SLC25A40, SYTL4, SENP7, POC1B, TMX4, ARL6IP5, DCUN1D1, RAB5A, PRIMPOL, ANTXR2, PDGFC, TPP2, KLKP1,
FGL2, CEP44, TARS3, WDR26, RNASEL, KLHL8, COPS4, ASPN, QKI, IBSP, RAP1B, MYNN, C11orf58, TBPL1, TMSB4XP8, VAMP7, IKZF5, APLF, RBM7, BET1, TVP23B, KLHL28, HLA-E, TTC39B, ELF1,
RP11-632K20.7, ETFBKMT, DNAH10, ANKRD28, TENT2, MBNL1, GOLGA7, CARF, TANK, THAP5, TRIM4, ANKRA2, CEP120, RLF, FEM1C, GPR155, KCTD18, DCUN1D4, PABIR1, LNPK, PLSCR4, RNF146, LAMP5, NCOA4, TRIP11,
UBE2D3, WDR44, SCRN3, ZFAND6, SLC18A2, NAPG, LYSMD3, VTI1B, CMPK1, PPP3R1, STX7, C4orf33, ADORA2BP1, NRXN1, PHC3, RBM18, BMI1, FERMT2, TLR1, EPS15, DCHS2, SCYL2, FGFR1OP2, DYNLT3, ZBTB1,
NAPEPLD, CSGALNACT2, DMP1, FCHO2, ATG5, DENND4C, C1QTNF7, PHKB, CCDC82, CMTR2, IRF2, DSE, IRAK4, KCTD20, KAT2B, KIFAP3, RANBP3L, BNIP3P41, SLC44A2, DNAJC24, TXLNB, TRIQK, PDLIM5, RYBP, NFE2L2,
DCLRE1A, GTF2A1, ZBTB33, POT1, LRRN3, B2M, NIPSNAP3A, P2RY10, ISCA1, PCNP, MEPE, TSC22D1, CEP85L, LIN54, GNAQ, JMY, PPP6C, RBL2, PIGN, FAM185A, SDHDP6, ACTR6, DERA, ARB2A, ZNF12,
LIPI, KLF10, AMN1, SNX2, SDAD1P1, YPEL5, ITGB3, PANX1, ABRAXAS2, SLC2A12, WIPF1, CMAHP, RNF10P1, BCL2L13, LRP12, SMIM3, MTCO1P55, SLAIN2, ALG10B, CEP57, CAPZA1, OGN, FAXDC2, RNF13, PTGR3,
RABL3, CDK19, KLHDC1, SOST, CALHM5, MTMR6, ZFAND1, LZTFL1, NFYB, PRKCB, CEP20, TMX1, PDE7B, CFAP58, ISM1, CASS4, PEX2, PGM5, SLC30A1, EFCAB13, FAS, FAM227B, KIAA1586, VNN1, SIRT1
